Organism: Mus musculus
Source: MSigDB 2026.2.Mm, Mammalian Phenotype Ontology

Members (225):
Smtn Lep Ift172 Lrp2 Tbx2 Abca1 Robo1 Scn2b Ltbp4 Fam120b Ankrd1 Parp2 Terc Adora2a Igf2r Atp2a2 Nedd4l Bmp4 Cacna1c Ascc2 Hif3a Vav2 Emc4 Hilpda Baz1b
Hdnr Ndst1 Itgb3 Atp1a1 Ldb3 Fitm1 Erg Myl2 Pdgfrb Lpo Sod3 Man1b1 Pfkm Ptpn11 Slc8a1 Cav3 Col11a1 Map3k12 Slit2 Adam17 Dnah5 Cela2a Slit3 Brat1 Nos3
Thbs4 Ada Vdr Timp4 Slc6a4 Gucy1a1 Chrd Trex1 Cfc1 Lepr Fbxo22 Agtr2 Cnot3 Flna Foxh1 Fnip1 Cpxm2 Adam19 Phc1 Mapk7 Atcayos Casq2 Ecsit Vav3 Sap130
Irx4 Sirt1 Lmna Ckm Mmachc Vegfb Nipbl Hspb7 Atad5 Sec13 Adgrl2 Hand2 5430431A17Rik Cox7a1 Sema3a Sos1 Eng Mylk3 Lamp2 Eftud2 Mlip Ppp3r1 Pcnt Has2 Ins2
Hey2 Fitm2 Zfp418 Apol10b Klk1 Skil Klf15 Ap2b1 Vip Hspb8 Tmem67 Fgfr2 Raf1 Mmp21 Cert1 Hexim1 Pitx2 Tnnc1 Pla2g4a Atp13a3 Alpk3 Cntrl Mthfd2 Foxm1 Trpm2
Ntf3 Cox14 Myh10 Arb2a Atp6ap2 Tonsl Casp8 Sema3d Lama4 Csrp3 Ckmt2 Foxj1 Zdhhc16 Col1a1 Synm Trappc10 Iqcb1 Abl1 Ppp1r12b Dusp8 Dnah11 Pdc Rai2 Oxa1l Epo
Nek8 Ier3 Nppa Gata5 Lox Klf3 Pdgfa Gpld1 Prdm15 Wnt5a Cavin1 Hmox1 Lrig3 Hras Gcdh Fkbp1b Baiap2 Platr4 Hmga1 Nkx2-5 Fzd8 Sc5d Adamts6 Cav1 Dsc2
Mus81 Scube3 Slc2a12 Ncor1 Ttn Ctnna3 Chga Stk39 Ergic2 Nexn Snrk Nat8f5 Hdac9 Aplnr Des Arhgap24 Myh6 Ergic3 S100a1 Dnd1 Gngt2 Gaa Ptcd1 Egfr Gla
Sinhcaf Plat Mb Fbn1 Nos1 Pnpla2 Hoxa1 Ryr2 Hhex Mybpc3 Mrps12 Trim63 Tlr2 Rreb1 Gbe1 Cyp2j5 Mir503hg Rxfp3 Pdlim5 Ctsl Mrgprd Slc10a2 Pkd1 Ndufs6 Tal1

Gene list: MP_ABNORMAL_HEART_VENTRICLE_SIZE
anomaly in the average size of either one or both of the heart ventricles compared to the average for a particular population
Exact source: MP:0031543
